PMC2900209__F6
Homo sapiens, Harmonizome dataset PFOCR Pathway Figure Associations 2024

Inflammation Stages in the Acute Lung Injury in Mice. (Pathway Figure Optical Character Recognition, )

Study: PMC2900209
Link: https://pfocr.wikipathways.org/figures/PMC2900209__F6.html
Set type: pathway
Association: protein-pathway associations extracted from figures in published literature
Measurement: association by literature curation

Genes (28):
AHSA1 CREB1 CRTAP DDIT3 DUSP1 FGF1 FGFR1 GRB2 JUN MAP2K1 MAP2K2 MAP2K3 MAP2K4 MAP2K6 MAP2K7 MAP3K2 MAP3K3 MAP4K1 MKNK1 MKNK2 NFKB1 PAK1 PAK2 RAF1 RASA2
TNF TRAF2 TRAF6
